Cell type: Natural killer T(NKT) cell, Skin, Melanoma
Species: Homo sapiens
Database: CellMarker 2.0
Papers: Immune checkpoint inhibitors increase T cell immunity during SARS-CoV-2 infection. Science advances 2021 (PMID 34407944)
Tissue: Skin
Condition: Melanoma

Marker genes (3):
- CD3: experiment (PMID 34407944)
- CD28 (CD28 molecule): experiment (PMID 34407944)
- KLRB1 (killer cell lectin like receptor B1): reported as CD161; experiment (PMID 34407944)
